Organism: Homo sapiens
Source: Gene Ontology annotations
Aspect: molecular function
Evidence codes: IDA direct assay; IEA electronic annotation

Genes annotated directly (1):
- ALG2 (ALG2 alpha-1,3/1,6-mannosyltransferase): enables, IDA PMID:12684507; IDA PMID:35136180; IEA

GO term: GDP-Man:Man(2)GlcNAc(2)-PP-Dol alpha-1,6-mannosyltransferase activity
Catalysis of the reaction: an alpha-D-Man-(1->3)-beta-D-Man-(1->4)-beta-D-GlcNAc-(1->4)-alpha-D-GlcNAc-diphospho-di-trans,poly-cis-dolichol + GDP-alpha-D-mannose = an alpha-D-Man-(1->3)-[alpha-D-Man-(1->6)]-beta-D-Man-(1->4)-beta-D-GlcNAc-(1->4)-alpha-D-GlcNAc-diphospho-di-trans,poly-cis-dolichol + GDP + H+.
Identifier: GO:0102704
Parent terms: is a alpha-1,6-mannosyltransferase activity; is a GlcNAc(2)-PP-Dol mannosyltransferase activity
